# plasma membrane copper ion transport

Organism: Escherichia coli K-12
Source: Gene Ontology annotations
Aspect: biological process
Evidence codes: IBA biological aspect of ancestor; IGI genetic interaction

The directed movement of copper ions across the plasma membrane.

Genes annotated directly (2):
- cusA (copper/silver export system RND permease): acts upstream of or within, IGI with cueO PMID:11222619; IGI with cueO PMID:12813074
- cusB (copper/silver export system membrane fusion protein): acts upstream of or within, IGI with cueO PMID:12813074 | involved in, IBA

Further genes annotated to more specific terms (1):
yebZ

Identifier: GO:0015679
Synonyms: plasma membrane copper transport
Parent terms: is a copper ion transmembrane transport
Child terms with annotated genes: copper ion import across plasma membrane (1)
